Organism: Canis lupus familiaris
Source: Gene Ontology annotations
Aspect: biological process
Evidence codes: IEA electronic annotation

Genes annotated directly (2):
- RPS6KB1 (ribosomal protein S6 kinase B1): involved in, IEA
- GSK3B (glycogen synthase kinase 3 beta): involved in, IEA

GO term: negative regulation of TORC2 signaling
Any process that stops, prevents or reduces the frequency, rate or extent of TORC2 signaling.
Identifier: GO:1903940
Synonyms: down regulation of TORC2 signal transduction; down regulation of TORC2 signaling; down-regulation of TORC2 signal transduction; down-regulation of TORC2 signaling; downregulation of TORC2 signal transduction; downregulation of TORC2 signaling
Parent terms: is a negative regulation of TOR signaling; is a regulation of TORC2 signaling
Regulates: negatively regulates TORC2 signaling
